ambp
Homo sapiens, Harmonizome dataset GeneRIF Biological Term Annotations

alpha-1-microglobulin/bikunin precursor. This gene encodes a complex glycoprotein secreted in plasma. The precursor is proteolytically processed into distinct functioning proteins: alpha-1-microglobulin, which belongs to the superfamily of lipocalin transport proteins and may play a role in the regulation of inflammatory processes, and bikunin, which is a urinary trypsin inhibitor belonging to the superfamily of Kunitz-type protease inhibitors and plays an important role in many physiological and pathological processes. This gene is located on chromosome 9 in a cluster of lipocalin genes. [provided by RefSeq, Jul 2008] (NCBI Entrez Gene Database, 259)

Set type: biological term
Association: gene-biological term associations from literature-supported statements describing functions of genes
Measurement: association by literature curation

Genes (3):
AMBP, KMT2C, VDAC1
